# ELF4 (E74 like ETS transcription factor 4)

Organism: Homo sapiens
Source: ChEA3 tissue library, lymphatic
Content: genes co-expressed with the factor in samples of this tissue

Co-expressed genes (300):
SMG7, CASP2, ZNF142, SP2, UBQLN2, PROSER1, ZBTB9, DCAF5, ISG20L2, ZNF384, UBIAD1, RBL1, SAP130, GPATCH8, RIOK1, LASP1, CCDC97, GIT2, RP11-244H3.4, RAB8B, DAXX, SS18, RFX7, NUP153, EMSY,
POM121C, ASB7, SF3A1, CRKL, MRTFA, MED1, SRCAP, DUSP18, MSN, CCNK, SIN3A, ZNF592, CTC-432M15.3, MARS2, TPP2, USP4, MYD88, NSUN4, NUP62, MADD, TDP1, MAPK1IP1L, PDCD2L, IL27RA, IL16,
AP3M1, WBP11, UBE3B, MOB3A, TAF3, HIF1AN, RP5-864K19.6, TRAF3, LSM12P1, FAM222B, M6PR, HCFC1, PCIF1, POLH, KCTD7, TRIM62, CYCSP38, ARCN1, ZNF317, ZNF134, CS, PLP2, SENP1, FYTTD1, IL2RG,
ACTB, RNF34, ZSCAN25, ZNF687, ARHGDIB, ZNF574, MAPRE2, TAB2, RASSF5, IKZF1, HUWE1, POM121, STK10, SRRM1, RELA, PIGCP1, NIPA2, ANKHD1-EIF4EBP3, SLFN5, NCOA2, ZNF217, ZNF671, FNBP1, TBC1D25, TSSK4,
SLC37A1, TTC9C, PTBP3, TLR9, OXSR1, PIP5K1A, SLC44A2, R3HDM1, ARHGAP30, SMC1A, KDM2A, IKBKE, P2RY8, TAPBP, HTATSF1, TOX4, BCOR, TMED8, SNX20, ATXN7L1, ADCY7, PLAGL2, SEPTIN6, RP11-460E7.8, SERTAD2,
DCLRE1B, NLRC3, TES, RAC2, SNAI3, CBLL1, RABGAP1L, FOXJ3, HIVEP1, TESPA1, IST1, LRRC8D, SLC9A8, LDAH, ZKSCAN8, EYA3, PORCN, KMT2E, CNN2, GTF3AP2, POLD3, KICS2, ZNHIT6, STK38, NPAT,
MAML1, GPR132, PACS1, NELFA, GCNT7, MTMR8, KDM4C, ELK1, SNAP29, RTKN2, RAPGEF6, ASB8, PTPN1, SMARCC2, OR7E7P, PATL1, BIN2, LAPTM5, DENND1C, TADA1, CXCR3, LRRFIP1, FXYD5, RNF4, TNIK,
USP42, ZNF597, DNAJC16, YWHAZ, PRDM10, PRRC2C, CSTF1, APOBEC3C, WAC, OSBPL7, ZNF827, IGLV5-37, SPDYE21, C16orf54, MFNG, FERMT3, SMARCAL1, ZNF764, HELZ, IKZF5, AMER1, DTX2, SCYL3, EHD1, POLR2A,
WWP2, PARP11, TRAF3IP3, BAZ2A, EZR, FDXACB1, ARHGAP25, C1orf174, TMEM41A, TPT1P10, RPS2P44, P2RY10, IGKV1OR2-108, WIPF1, PIM2, GPR75, DCLRE1CP1, RP4-756H11.5, SLC25A35, GPR174, AK3P5, MTCO1P45, IPCEF1, NUP210, DOCK2,
FAM120B, C5orf22, DPF2, USP21, GALNT6, EXOC8, POGK, ARHGEF6, RP11-767N6.2, RP11-254B13.4, INTS4, URB2, MGME1, BUD13, MIDEAS, GVINP1, ZNF81, ARID1A, RPAP1, FLACC1, DCAF4, LCP2, SYNRG, AURKAP1, POLR3C,
RIMOC1, PPP1R11, TTC31, ZMYM5, STAP1, HTR5BP, ECD, CEP72, B3GNT7, BRCC3, TRIM26, OSBPL3, RBL2, RP11-382A20.1, USP38, CCDC88C, TIAM1, PHB1P9, PABPC1, PIP4K2A, CRACR2A, DCDC2B, PAK2, SLC35A4, RP3-497J21.1,
TRIM21, BRCC3P1, POLR3F, NFYA, CBLB, KLHL28, ICOS, PHF20, AC013264.1, FAM107B, BCORL1, NUCLEOLIN, EXOSC10, UTP14A, SIK3, TMEM229B, SLC25A44, ZC3H13, TRGV7, DCAF7, BET1P1, NCOA3, ZBTB2, PPHLN1, VRK3
